Organism: Homo sapiens
Source: Harmonizome dataset ENCODE Transcription Factor Binding Site Profiles (part 3 of 4)
Set type: transcription factor binding site profile
Association: gene-transcription factor binding site profile associations by binding of transcription factor near transcription start site of gene in cell line
Measurement: transcription factor DNA-binding by ChIP-seq

Genes, continued:
MIR4462 MIR4466 MIR4469 MIR4470 MIR4472-2 MIR4479 MIR4482 MIR4492 MIR449C MIR4500HG MIR4505 MIR4513 MIR4515 MIR4519 MIR4521 MIR4522 MIR4523 MIR4529 MIR4530 MIR4536-1 MIR4638 MIR4647 MIR4651 MIR4653 MIR4658
MIR4665 MIR4672 MIR4674 MIR4678 MIR4683 MIR4687 MIR4690 MIR4707 MIR4716 MIR4727 MIR4733 MIR4734 MIR4738 MIR4741 MIR4746 MIR4749 MIR4754 MIR4757 MIR4761 MIR4767 MIR4781 MIR4784 MIR4785 MIR4803 MIR484
MIR542 MIR554 MIR564 MIR574 MIR589 MIR611 MIR612 MIR615 MIR620 MIR632 MIR636 MIR638 MIR639 MIR658 MIR659 MIR661 MIR663A MIR663B MIR7-3 MIR7-3HG MIR760 MIR762 MIR769 MIR92B MIR93
MIR933 MIR937 MIR942 MIR99B MIRLET7BHG MIRLET7E MIRLET7I MIS12 MIS18A MIS18BP1 MISO1 MITD1 MITF MIX23 MKI67 MKKS MKLN1 MKNK2 MKRN1 MKRN2 MKRN3 MKS1 MLEC MLF1 MLF2
MLH1 MLKL MLLT1 MLLT10 MLLT11 MLLT3 MLLT6 MLPH MLST8 MLX MLXIP MLYCD MMAA MMAB MMACHC MMADHC MMD MME MMP16 MMP2 MMP24 MMS19 MMS22L MMUT MNAT1
MND1 MNMIP1 MNS1 MNT MOAP1 MOB1A MOB1B MOB2 MOB3A MOB3B MOB3C MOB4 MOCOS MOCS2 MOCS3 MOGS MOK MON1A MON1B MON2 MORC2 MORC3 MORC4 MORF4L1 MORF4L2
MORN1 MORN2 MORN4 MOSMO MOSPD1 MOSPD2 MOSPD3 MOV10 MPC1 MPC2 MPDU1 MPG MPHOSPH10 MPHOSPH6 MPHOSPH8 MPI MPLKIP MPND MPP2 MPP3 MPP4 MPPE1 MPRIP MPST MPV17
MPV17L2 MPZL1 MRAS MRC2 MRE11 MREG MRFAP1 MRFAP1L1 MRGBP MRI1 MRM1 MRM2 MRM3 MRNIP MROH6 MROH8 MRPL1 MRPL10 MRPL11 MRPL12 MRPL13 MRPL14 MRPL15 MRPL16 MRPL17
MRPL18 MRPL19 MRPL2 MRPL20 MRPL21 MRPL22 MRPL23 MRPL24 MRPL27 MRPL28 MRPL3 MRPL30 MRPL32 MRPL33 MRPL34 MRPL35 MRPL37 MRPL38 MRPL39 MRPL4 MRPL40 MRPL41 MRPL42 MRPL43 MRPL44
MRPL45 MRPL45P2 MRPL46 MRPL47 MRPL48 MRPL49 MRPL50 MRPL51 MRPL52 MRPL53 MRPL54 MRPL55 MRPL57 MRPL58 MRPL9 MRPS10 MRPS11 MRPS12 MRPS14 MRPS15 MRPS16 MRPS17 MRPS18A MRPS18C MRPS2
MRPS21 MRPS22 MRPS23 MRPS24 MRPS25 MRPS26 MRPS27 MRPS28 MRPS31 MRPS33 MRPS34 MRPS35 MRPS5 MRPS6 MRPS7 MRPS9 MRRF MRS2 MRTFA MRTO4 MSANTD2 MSANTD3 MSANTD4 MSC MSH2
MSH4 MSH6 MSI2 MSL1 MSL2 MSMO1 MSRA MSRB1 MSRB2 MSRB3 MST1 MST1P2 MSTO1 MSTO2P MT1E MT1X MT2A MTA2 MTAP MTARC1 MTARC2 MTBP MTCH1 MTCH2 MTCL3
MTDH MTERF1 MTERF2 MTERF3 MTERF4 MTF1 MTF2 MTFMT MTFP1 MTFR1 MTFR1L MTFR2 MTG1 MTG2 MTHFD1 MTHFD1L MTHFD2 MTHFD2L MTHFR MTHFS MTHFSD MTIF2 MTIF3 MTMR10 MTMR12
MTMR14 MTMR2 MTMR3 MTMR4 MTMR6 MTMR9 MTNAP1 MTO1 MTOR MTPAP MTPN MTR MTRES1 MTREX MTRF1 MTRF1L MTRFR MTRNR2L1 MTRR MTSS2 MTTP MTURN MTUS1 MTX1 MTX2
MTX3 MUC1 MUCL3 MUL1 MUM1 MUS81 MUTYH MVB12A MVD MVK MVP MX1 MXD1 MXD3 MXD4 MXI1 MXRA7 MYADM MYB MYBBP1A MYBL1 MYBL2 MYC MYCBP MYCBP2
MYCBPAP MYD88 MYDGF MYEF2 MYG1 MYH10 MYH7B MYH9 MYL12A MYL12B MYL6 MYL6B MYLIP MYLK MYLK-AS1 MYNN MYO10 MYO15B MYO18A MYO19 MYO1B MYO1C MYO1D MYO1E MYO5A
MYO6 MYO7A MYO9A MYO9B MYOF MYORG MYPOP MYSM1 MZF1 MZT1 MZT2A MZT2B N4BP1 N4BP2 N4BP2L1 N4BP2L2 N4BP3 NAA10 NAA15 NAA16 NAA20 NAA25 NAA30 NAA35 NAA38
NAA40 NAA50 NAA60 NAA80 NAAA NAB1 NAB2 NABP1 NABP2 NACA NACAD NACC1 NACC2 NADK NADK2 NADSYN1 NAE1 NAF1 NAGK NAGLU NAGPA NAIF1 NALCN NALF1 NAMPT
NANOS1 NANP NANS NAP1L1 NAP1L3 NAP1L4 NAP1L5 NAPA NAPB NAPEPLD NAPG NARF NARS1 NARS2 NASP NAT10 NAT14 NAT9 NATD1 NAV1 NAXD NAXE NBAS NBEA NBEAL1
NBEAL2 NBL1 NBN NBPF1 NBPF11 NBPF15 NBPF3 NBR1 NBR2 NCAM1 NCAPD2 NCAPD3 NCAPG NCAPG2 NCAPH NCAPH2 NCBP1 NCBP2 NCBP3 NCDN NCEH1 NCK1 NCKAP1 NCKAP5L NCKIPSD
NCLN NCOA2 NCOA3 NCOA4 NCOA5 NCOA7 NCOR1 NCOR2 NCR3LG1 NCS1 NCSTN NDC1 NDC80 NDE1 NDEL1 NDFIP1 NDFIP2 NDOR1 NDRG1 NDST2 NDUFA1 NDUFA10 NDUFA11 NDUFA12 NDUFA13
NDUFA2 NDUFA5 NDUFA7 NDUFA9 NDUFAB1 NDUFAF1 NDUFAF2 NDUFAF3 NDUFAF4 NDUFAF5 NDUFAF6 NDUFAF7 NDUFAF8 NDUFB1 NDUFB10 NDUFB11 NDUFB2 NDUFB3 NDUFB4 NDUFB5 NDUFB6 NDUFB7 NDUFB8 NDUFB9 NDUFC1
NDUFC2 NDUFC2-KCTD14 NDUFS1 NDUFS3 NDUFS4 NDUFS5 NDUFS7 NDUFV1 NDUFV2 NDUFV3 NEAT1 NECAB3 NECAP1 NECAP2 NECTIN1 NECTIN2 NECTIN3 NECTIN3-AS1 NEDD1 NEDD4 NEDD4L NEDD8 NEDD8-MDP1 NEFM NEGR1
NEIL1 NEIL2 NEIL3 NEK1 NEK10 NEK11 NEK2 NEK3 NEK4 NEK5 NEK6 NEK7 NEK8 NEK9 NELFA NELFB NELFCD NEMF NEMP1 NEMP2 NENF NEO1 NES NET1 NETO2
NEU1 NEU3 NEURL1 NEURL1B NEURL2 NEURL3 NEURL4 NEUROD4 NEXN NF1 NF2 NFAT5 NFATC2 NFATC2IP NFATC3 NFATC4 NFE2L1 NFE2L2 NFE2L3 NFIA NFIC NFIL3 NFIX NFKB1 NFKB2
NFKBIA NFKBIB NFKBID NFKBIE NFKBIL1 NFKBIZ NFS1 NFU1 NFX1 NFXL1 NFYA NFYB NFYC NGF NGLY1 NGRN NHEJ1 NHERF1 NHERF2 NHLRC1 NHLRC2 NHLRC3 NHP2 NHS NHSL3
NIBAN1 NIBAN2 NICN1 NID1 NIF3L1 NIFK NIM1K NIN NINJ1 NINL NIP7 NIPA2 NIPAL1 NIPAL3 NIPBL NIPSNAP1 NIPSNAP2 NIPSNAP3A NIPSNAP3B NISCH NIT1 NIT2 NKAP NKAPD1 NKAPP1
NKIRAS1 NKIRAS2 NKTR NLE1 NLK NLN NLRP1 NLRP14 NLRX1 NMB NMBR NMD3 NME1 NME1-NME2 NME2 NME3 NME4 NME5 NME6 NME7 NME9 NMNAT1 NMNAT2 NMRAL1 NMRK1
NMT1 NMT2 NNMT NNT NOA1 NOB1 NOC2L NOC3L NOC4L NOCT NOD1 NOG NOL10 NOL11 NOL12 NOL3 NOL4L NOL6 NOL7 NOL8 NOL9 NOLC1 NOM1 NOMO1 NOMO2
NOMO3 NONO NOP10 NOP14 NOP14-AS1 NOP16 NOP2 NOP53 NOP56 NOP58 NOP9 NOPCHAP1 NOSIP NOTCH1 NOTCH2 NOTCH2NLA NOTUM NOXA1 NPAS2 NPAS3 NPAS4 NPAT NPC1 NPC2 NPDC1
NPEPPS NPFF NPHP1 NPHP3 NPHP3-ACAD11 NPHP3-AS1 NPHP4 NPLOC4 NPM1 NPM3 NPPB NPR2 NPR3 NPRL2 NPRL3 NPTN NQO1 NQO2 NR1D1 NR1D2 NR1H2 NR1H3 NR2C1 NR2C2 NR2C2AP
NR2F1 NR2F6 NR4A2 NR4A3 NR6A1 NRARP NRAS NRBF2 NRBP1 NRDC NRDE2 NRF1 NRG2 NRM NRN1 NRN1L NRP1 NRP2 NRSN2 NSA2 NSD2 NSD3 NSDHL NSF NSFL1C
NSG2 NSL1 NSMAF NSMCE2 NSMCE3 NSMCE4A NSMF NSRP1 NSUN2 NSUN3 NSUN4 NSUN5 NSUN5P1 NSUN5P2 NSUN6 NSUN7 NT5C NT5C2 NT5C3A NT5C3B NT5DC1 NT5DC2 NT5DC3 NT5E NT5M
NTAN1 NTAQ1 NTHL1 NTMT1 NTNG2 NUAK1 NUAK2 NUB1 NUBP2 NUBPL NUCB1 NUCB2 NUCKS1 NUCLEOLIN NUDC NUDCD1 NUDCD2 NUDCD3 NUDT1 NUDT12 NUDT13 NUDT15 NUDT16 NUDT16L1 NUDT17
NUDT18 NUDT19 NUDT2 NUDT21 NUDT22 NUDT3 NUDT4 NUDT4B NUDT5 NUDT6 NUDT7 NUDT8 NUDT9 NUF2 NUFIP1 NUFIP2 NUMA1 NUMB NUMBL NUP107 NUP133 NUP153 NUP155 NUP160 NUP188
NUP205 NUP214 NUP35 NUP37 NUP42 NUP43 NUP50 NUP54 NUP58 NUP62 NUP85 NUP88 NUP93 NUP98 NUS1 NUSAP1 NUTF2 NVL NXF1 NXNL2 NXPE3 NXPH3 NXT1 NYAP1 OAF
OARD1 OAT OAZ1 OAZ2 OAZ3 OBI1 OCEL1 OCIAD1 OCIAD2 OCLN OCRL ODAD1 ODAD3 ODAD4 ODC1 ODF2 ODF2L ODR4 OFD1 OGA OGDH OGDHL OGFOD1 OGFOD2 OGFOD3
OGFR OGFRL1 OGG1 OGT OIP5 OIP5-AS1 OLA1 OLFML2B OLFML3 OLMALINC OMA1 ONECUT2 OPA1 OPA3 OPHN1 OPN3 OPTN OR2L13 ORAI1 ORAI2 ORAI3 ORC1 ORC2 ORC3 ORC4
ORC5 ORC6 ORMDL1 ORMDL2 ORMDL3 OS9 OSBP OSBP2 OSBPL11 OSBPL1A OSBPL2 OSBPL3 OSBPL5 OSBPL6 OSBPL7 OSBPL8 OSBPL9 OSCP1 OSER1 OSGEP OSGEPL1 OSGIN1 OSGIN2 OSMR OSR1
OST4 OSTC OSTF1 OSTM1 OTUB1 OTUB2 OTUD1 OTUD3 OTUD4 OTUD5 OTUD6B OTUD7B OTULIN OVCA2 OXA1L OXCT1 OXLD1 OXNAD1 OXR1 OXSM OXSR1 P2RX4 P2RX5 P2RX5-TAX1BP3 P2RX6
P2RX6P P2RX7 P2RY11 P3H1 P3H2 P3H3 P3H4 P4HA1 P4HA2 P4HB P4HTM PA2G4 PAAF1 PABIR1 PABIR2 PABIR3 PABPC1 PABPC1L PABPC4 PABPC5 PABPN1 PACC1 PACRG PACRGL PACS1
PACS2 PACSIN2 PAF1 PAFAH1B1 PAFAH1B2 PAFAH1B3 PAFAH2 PAG1 PAGR1 PAICS PAIP1 PAIP2 PAIP2B PAK1IP1 PAK2 PAK4 PALB2 PALM2AKAP2 PALS1 PALS2 PAM PAM16 PAN2 PAN3 PAN3-AS1
PANK1 PANK2 PANK3 PANK4 PANX1 PAPOLA PAPOLG PAPPA PAPSS1 PAPSS2 PAQR3 PAQR4 PAQR8 PARD3 PARD3B PARD6A PARD6B PARG PARK7 PARL PARN PARP1 PARP11 PARP12 PARP14
PARP16 PARP2 PARP3 PARP4 PARP6 PARP9 PARPBP PARS2 PARVA PASK PATL1 PATZ1 PAXBP1 PAXBP1-AS1 PAXIP1 PAXX PBK PBLD PBRM1 PBX1 PBX3 PBXIP1 PC PCBD2 PCBP1
PCBP1-AS1 PCBP2 PCBP4 PCCA PCCB PCDH12 PCDH18 PCDH8 PCDH9 PCDHAC1 PCDHGB7 PCDHGC3 PCDHGC5 PCED1A PCF11 PCGF1 PCGF2 PCGF3 PCGF5 PCGF6 PCID2 PCIF1 PCK2 PCLAF PCLO
PCM1 PCMT1 PCMTD1 PCMTD2 PCNA PCNA-AS1 PCNP PCNT PCNX1 PCNX3 PCNX4 PCOLCE PCOLCE2 PCOTH PCSK1 PCSK4 PCSK7 PCTP PCYOX1 PCYOX1L PCYT1A PCYT2 PDAP1 PDCD10 PDCD11
PDCD1LG2 PDCD2 PDCD2L PDCD4 PDCD5 PDCD6 PDCD6IP PDCD7 PDCL PDCL3 PDE12 PDE4A PDE4DIP PDE5A PDE6D PDE7A PDE7B PDE8A PDF PDGFA PDGFC PDGFD PDGFRA PDGFRB PDGFRL
PDHA1 PDHB PDHX PDIA3 PDIA4 PDIA5 PDIA6 PDIK1L PDK1 PDK2 PDK4 PDLIM4 PDLIM5 PDLIM7 PDP1 PDP2 PDPK1 PDPR PDRG1 PDS5A PDS5B PDSS1 PDSS2 PDXDC1 PDXDC2P-NPIPB14P
PDXP PDZD11 PDZD7 PDZD8 PDZD9 PDZRN3 PEA15 PEAK1 PEBP1 PECR PEDS1 PEDS1-UBE2V1 PEF1 PEG10 PELI1 PELI3 PELO PELP1 PEMT PEPD PER1 PER2 PER3 PES1 PET100
PET117 PEX1 PEX10 PEX11A PEX11B PEX11G PEX12 PEX13 PEX14 PEX16 PEX19 PEX2 PEX26 PEX3 PEX39 PEX5 PEX5L PEX6 PEX7 PFAS PFDN2 PFDN4 PFDN5 PFKFB2 PFKFB3
PFKFB4 PFKL PFKM PFKP PFN1 PFN2 PFN4 PGAM1 PGAM2 PGAM5 PGAP1 PGAP2 PGAP3 PGAP4 PGAP6 PGBD1 PGBD2 PGBD4 PGD PGGT1B PGK1 PGLS PGM1 PGM2 PGM2L1
PGM3 PGP PGPEP1 PGRMC1 PGRMC2 PGS1 PHACTR4 PHAF1 PHAX PHB1 PHB2 PHC1 PHC3 PHETA1 PHF1 PHF10 PHF12 PHF13 PHF14 PHF19 PHF20 PHF20L1 PHF21A PHF23 PHF5A
PHF6 PHF7 PHF8 PHGDH PHIP PHKA2 PHKB PHKG2 PHLDA1 PHLDA3 PHLDB1 PHLPP1 PHOSPHO2 PHOSPHO2-KLHL23 PHOX2A PHPT1 PHRF1 PHTF1 PHTF2 PHYH PHYHIPL PHYKPL PI4K2A PI4K2B PI4KA
PI4KB PIAS1 PIAS2 PIAS3 PIAS4 PIBF1 PICALM PICK1 PIDD1 PIERCE1 PIEZO1 PIF1 PIGA PIGB PIGC PIGF PIGG PIGH PIGK PIGL PIGM PIGN PIGO PIGP PIGQ
PIGS PIGT PIGU PIGV PIGW PIGX PIGY PIGZ PIH1D1 PIH1D2 PIK3C3 PIK3CA PIK3IP1 PIK3R1 PIK3R2 PIK3R3 PIK3R4 PIKFYVE PILRB PIM1 PIM2 PIM3 PIMREG PIN1 PIN4
PINK1 PINX1 PIP4K2A PIP4K2B PIP4K2C PIP4P1 PIP4P2 PIP5K1A PIP5K1C PIP5KL1 PIR PIR-FIGF PISD PITHD1 PITPNA PITPNB PITPNC1 PITPNM1 PITRM1 PITX3 PJA1 PJA2 PJVK PKD1 PKD2
PKD2L2 PKDCC PKIA PKIB PKIG PKM PKMYT1 PKN1 PKN2 PKN3 PKNOX1 PKP3 PKP4 PLA2G12A PLA2G15 PLA2G1B PLA2G4C PLA2G4F PLAA PLAAT3 PLAG1 PLAGL2 PLAT PLAU PLAUR
PLBD2 PLCB1 PLCB3 PLCB4 PLCD3 PLCD4 PLCG1 PLCL1 PLCXD2 PLD1 PLD2 PLD3 PLD6 PLEC PLEKHA1 PLEKHA3 PLEKHA8 PLEKHA8P1 PLEKHB2 PLEKHF2 PLEKHG2 PLEKHG3 PLEKHG4 PLEKHG5 PLEKHH3
PLEKHJ1 PLEKHM1P1 PLEKHM3 PLEKHO1 PLEKHO2 PLGRKT PLIN2 PLIN3 PLIN5 PLK1 PLK2 PLK3 PLK4 PLOD1 PLOD3 PLP2 PLPBP PLPP1 PLPP3 PLPP4 PLPP5 PLPP6 PLPP7 PLRG1 PLS1
PLSCR1 PLSCR3 PLTP PLXDC1 PLXNA2 PLXNA4 PLXNB1 PLXNB2 PM20D2 PMAIP1 PMEL PMEPA1 PMF1 PMF1-BGLAP PML PMM2 PMP22 PMPCA PMPCB PMS1 PMS2 PMS2P1 PMS2P2 PMS2P3 PMS2P4
PMS2P5 PMVK PNISR PNKD PNKP PNMA1 PNMA8A PNMT PNN PNO1 PNP PNPLA2 PNPLA6 PNPLA7 PNPO PNPT1 PNRC1 PNRC2 POC1A POC1B POC1B-GALNT4 POC5 PODNL1 PODXL POFUT1
POFUT2 POFUT3 POFUT4 POGK POGLUT1 POGLUT2 POGLUT3 POGZ POLA1 POLA2 POLB POLD1 POLD2 POLD3 POLD4 POLDIP2 POLDIP3 POLE POLE2 POLE3 POLE4 POLG POLG2 POLH POLI
POLK POLL POLM POLQ POLR1A POLR1B POLR1C POLR1D POLR1E POLR1F POLR1G POLR2A POLR2B POLR2C POLR2D POLR2E POLR2F POLR2G POLR2H POLR2I POLR2J POLR2J2 POLR2J3 POLR2J4 POLR2K
POLR2L POLR2M POLR3A POLR3B POLR3C POLR3D POLR3E POLR3F POLR3G POLR3GL POLR3H POLR3K POLRMT POM121 POM121C POMK POMP POMT1 POMT2 POMZP3 PON2 POP1 POP4 POP5 POP7
POPDC1 POPDC1-AS1 POPDC2 POR POT1 POU2F1 POU2F3 POU3F2 POU4F2 POU6F1 PPA1 PPA2 PPAN PPAN-P2RY11 PPARD PPARGC1B PPAT PPCDC PPCS PPDPF PPFIA3 PPFIBP1 PPHLN1 PPIA PPIB
PPIC PPID PPIE PPIEL PPIF PPIG PPIH PPIL1 PPIL2 PPIL3 PPIL4 PPIL6 PPIP5K1 PPL PPM1B PPM1D PPM1E PPM1F PPM1G PPM1K PPM1L PPM1M PPM1N PPME1 PPOX
PPP1CA PPP1CB PPP1CC PPP1R12A PPP1R12B PPP1R12C PPP1R13L PPP1R14B PPP1R15A PPP1R15B PPP1R2 PPP1R21 PPP1R27 PPP1R35 PPP1R37 PPP1R3B PPP1R3C PPP1R3D PPP1R3E PPP1R42 PPP1R7 PPP1R8 PPP1R9B PPP2CA PPP2CB
PPP2R1A PPP2R1B PPP2R2A PPP2R3A PPP2R3B PPP2R3C PPP2R5A PPP2R5B PPP2R5C PPP2R5D PPP2R5E PPP3CA PPP3CA-DT PPP3CB PPP3CC PPP3R1 PPP4C PPP4R1 PPP4R1L PPP4R2 PPP4R3A PPP4R3B PPP5C PPP6C PPP6R1
PPP6R2 PPP6R3 PPRC1 PPT1 PPWD1 PPY PQBP1 PRADC1 PRAF2 PRAME PRC1 PRCC PRCP PRDM1 PRDM10 PRDM10-DT PRDM4 PRDM5 PRDM8 PRDX1 PRDX2 PRDX3 PRDX4 PRDX5 PRDX6
PREB PRECSIT PRELID1 PRELID2 PRELID3A PREP PREPL PRH1-PRR4 PRICKLE2 PRICKLE4 PRIM1 PRIM2 PRIMPOL PRKAA1 PRKAB1 PRKAB2 PRKACA PRKACB PRKAG1 PRKAG2 PRKAR1A PRKAR1B PRKAR2A PRKAR2B PRKCA
PRKCD PRKCE PRKCI PRKCSH PRKD2 PRKDC PRKN PRKRA PRKRIP1 PRMT1 PRMT2 PRMT2IP PRMT3 PRMT5 PRMT6 PRMT7 PRMT9 PRNP PROCA1 PRORP PROS1 PROSER1 PROSER3 PROX1 PRP4K
PRPF18 PRPF19 PRPF3 PRPF31 PRPF38A PRPF38B PRPF39 PRPF4 PRPF40A PRPF40B PRPF6 PRPF8 PRPSAP1 PRPSAP2 PRR11 PRR12 PRR13 PRR14 PRR14L PRR16 PRR19 PRR29 PRR34 PRR7 PRRC1
PRRC2C PRRG2 PRRT2 PRRT3 PRRX1 PRSS12 PRSS23 PRSS27 PRTG PRUNE1 PRXL2A PRXL2B PRXL2C PSAP PSAT1 PSCA PSD PSD3 PSEN1 PSEN2 PSENEN PSIP1 PSKH1 PSMA2 PSMA3
PSMA3-AS1 PSMA4 PSMA5 PSMA6 PSMA7 PSMB1 PSMB10 PSMB2 PSMB3 PSMB4 PSMB5 PSMB6 PSMB7 PSMC1 PSMC2 PSMC3 PSMC3IP PSMC4 PSMC5 PSMC6 PSMD1 PSMD10 PSMD11 PSMD12 PSMD13
PSMD14 PSMD2 PSMD3 PSMD4 PSMD5 PSMD6 PSMD7 PSMD8 PSMD9 PSME1 PSME2 PSME3 PSME3IP1 PSME4 PSMG1 PSMG2 PSMG3 PSMG4 PSPC1 PSPH PSRC1 PSTK PSTPIP2 PTAR1 PTBP1
PTBP2 PTBP3 PTCD1 PTCD2 PTCD3 PTCH2 PTDSS1 PTDSS2 PTEN PTENP1 PTGER2 PTGES2 PTGES3 PTGFR PTGR1 PTGR2 PTGR3 PTGS2 PTHLH PTK2 PTK2B PTK7 PTMA PTMS PTN
PTOV1 PTP4A1 PTP4A2 PTPA PTPDC1 PTPMT1 PTPN1 PTPN11 PTPN12 PTPN13 PTPN14 PTPN18 PTPN2 PTPN21 PTPN23 PTPN4 PTPN9 PTPRF PTPRG PTPRJ PTPRK PTPRN PTPRS PTPRU PTPRVP
PTRH1 PTRH2 PTRHD1 PTTG1 PTTG1IP PTX3 PUDP PUF60 PUM1 PUM3 PURA PURB PURG PUS1 PUS10 PUS3 PUS7 PUS7L PUSL1 PVR PVRIG PVT1 PWP1 PWP2 PWWP2A
PXDC1 PXDN PXK PXMP2 PXMP4 PXN PXT1 PYCR1 PYCR2 PYCR3 PYGB PYGL PYGM PYGO1 PYGO2 PYM1 PYROXD1 PYROXD2 QARS QDPR QKI QNG1 QPCTL QRICH1 QRSL1
QSER1 QSOX1 QSOX2 QTGAL QTMAN QTRT1 QTRT2 R3HCC1 R3HCC1L R3HDM1 RAB10 RAB11A RAB11B RAB11FIP1 RAB11FIP2 RAB11FIP3 RAB11FIP5 RAB13 RAB14 RAB18 RAB1A RAB1B RAB20 RAB21 RAB22A
RAB23 RAB24 RAB26 RAB27A RAB28 RAB2A RAB2B RAB30 RAB32 RAB33B RAB34 RAB35 RAB36 RAB37 RAB39A RAB3A RAB3B RAB3D RAB3GAP1 RAB3GAP2 RAB3IP RAB40B RAB40C RAB43 RAB4A
RAB4B RAB4B-EGLN2 RAB5A RAB5B RAB5C RAB5IF RAB6A RAB7A RAB8A RAB8B RAB9A RABAC1 RABEP1 RABEP2 RABEPK RABGAP1 RABGAP1L RABGEF1 RABGGTA RABGGTB RABIF RABL2A RABL2B RABL3 RABL6
RAC1 RAC3 RACGAP1 RACK1 RAD1 RAD17 RAD18 RAD21 RAD21-AS1 RAD23A RAD23B RAD50 RAD51 RAD51AP1 RAD51B RAD51C RAD51D RAD51L3-RFFL RAD52 RAD54B RAD54L RAD54L2 RAD9A RAD9B RADIL
RAET1K RAF1 RAI1 RAI14 RALA RALB RALBP1 RALGAPA1 RALGAPB RALGDS RALGPS2 RALY RAMAC RAN RANBP1 RANBP10 RANBP17 RANBP2 RANBP3 RANBP6 RANBP9 RANGAP1 RANGRF RAP1A RAP1B
RAP1GDS1 RAP2A RAP2B RAP2C RAPGEF1 RAPGEF3 RAPGEF6 RAPGEFL1 RAPH1 RARA RARB RARS1 RARS2 RASA1 RASA2 RASA3 RASA4 RASA4CP RASAL2 RASGRP3 RASL10B RASL11A RASSF3 RASSF8 RAVER1
RAVER2 RB1 RB1CC1 RBAK RBAK-RBAKDN RBBP4 RBBP5 RBBP6 RBBP7 RBBP8 RBBP9 RBCK1 RBFA RBFOX2 RBIS RBKS RBL1 RBL2 RBM10 RBM12 RBM12B RBM12B-AS1 RBM14 RBM14-RBM4 RBM15
RBM15B RBM17 RBM18 RBM19 RBM20 RBM22 RBM23 RBM25 RBM26 RBM26-AS1 RBM27 RBM28 RBM3 RBM33 RBM34 RBM39 RBM4 RBM41 RBM42 RBM43 RBM45 RBM48 RBM4B RBM5 RBM6
RBM7 RBM8A RBMS1 RBMS2 RBMS3 RBMX RBMX2 RBMXL1 RBPJ RBPMS RBSN RBX1 RC3H2 RCAN1 RCAN3 RCAN3AS RCBTB1 RCBTB2 RCC1 RCC1L RCC2 RCCD1 RCE1 RCHY1 RCL1
RCN1 RCN2 RCOR1 RCOR2 RCOR3 RDH10 RDH11 RDH13 RDH14 RDH5 RDM1 RDX REC8 RECK RECQL RECQL4 RECQL5 REEP3 REEP4 REEP5 REEP6 REL RELA RELB RELCH
RELL1 RELL2 RELT REM1 REPIN1 REPS1 RER1 RERE RESF1 REST RETREG2 RETREG3 RETSAT REV1 REV3L REX1BD REXO1 REXO2 REXO4 RFC1 RFC2 RFC3 RFC4 RFC5 RFESD
RFFL RFK RFNG RFT1 RFTN1 RFWD3 RFX1 RFX2 RFX3 RFX5 RFX7 RFXANK RFXAP RGL1 RGL2 RGMB RGP1 RGPD5 RGPD6 RGPD8 RGS10 RGS16 RGS17 RGS2 RGS4
RGS5 RGS9BP RHBDD1 RHBDD2 RHBDD3 RHBDF1 RHBDF2 RHBDL1 RHEB RHEBL1 RHNO1 RHOA RHOB RHOBTB3 RHOC RHOF RHOG RHOQ RHOT1 RHOT2 RHOU RHPN1 RHPN1-AS1 RIBC1 RIC1
RIC8A RIC8B RICTOR RIDA RIF1 RIGI RILP RILPL1 RILPL2 RIMBP3B RIMKLB RIMOC1 RIMS2 RIN1 RIN3 RING1 RINT1 RIOK1 RIOK2 RIOK3 RIOX1 RIOX2 RIPK2 RIPOR1 RIT1
RITA1 RLF RLIG1 RLIM RMC1 RMDN1 RMDN3 RMI1 RMI2 RMND1 RMND5A RMND5B RMP64 RMRP RNASE4 RNASEH1 RNASEH2A RNASEH2B RNASEH2C RNASEK RNASEK-C17orf49 RNASET2 RND2 RND3 RNF10
RNF103 RNF103-CHMP3 RNF11 RNF111 RNF112 RNF113A RNF114 RNF115 RNF121 RNF122 RNF123 RNF126 RNF13 RNF130 RNF138 RNF138P1 RNF139 RNF141 RNF144A RNF144B RNF145 RNF146 RNF149 RNF150 RNF152
RNF157 RNF166 RNF167 RNF168 RNF169 RNF170 RNF181 RNF182 RNF185 RNF187 RNF19A RNF19B RNF2 RNF20 RNF213 RNF214 RNF215 RNF216 RNF216P1 RNF224 RNF24 RNF25 RNF26 RNF31 RNF32
RNF32-DT RNF34 RNF38 RNF4 RNF40 RNF41 RNF44 RNF5P1 RNF6 RNF7 RNF8 RNFT1 RNFT2 RNGTT RNH1 RNMT RNPC3 RNPEP RNPS1 RNU11 RNU12 RNU4ATAC RNU6ATAC RO60 ROBO4
ROCK1 ROCK2 ROGDI ROM1 ROMO1 ROPN1L ROR1 RORA RORB RP2 RP9 RP9P RPA1 RPA2 RPAIN RPAP1 RPAP2 RPAP3 RPE RPF1 RPF2 RPGR RPGRIP1L RPIA RPL10
RPL10A RPL11 RPL12 RPL13 RPL13A RPL13AP5 RPL14 RPL15 RPL17 RPL17-C18orf32 RPL18 RPL18A RPL19 RPL21 RPL21P28 RPL22 RPL22L1 RPL23 RPL23A RPL23AP53 RPL23AP7 RPL24 RPL26 RPL26L1 RPL27
RPL27A RPL28 RPL29 RPL3 RPL30 RPL31 RPL32 RPL32P3 RPL34 RPL35 RPL35A RPL36 RPL36A RPL36A-HNRNPH2 RPL36AL RPL37 RPL37A RPL38 RPL39 RPL39L RPL4 RPL41 RPL5 RPL6 RPL7
RPL7A RPL7L1 RPL8 RPL9 RPLP0 RPLP1 RPLP2 RPN1 RPN2 RPP14 RPP25 RPP25L RPP30 RPP38 RPP38-DT RPP40 RPPH1 RPRD1A RPRD1B RPRD2 RPS10 RPS10-NUDT3 RPS11 RPS12 RPS13
RPS14 RPS15 RPS15A RPS16 RPS17 RPS19 RPS2 RPS20 RPS21 RPS23 RPS24 RPS25 RPS26 RPS27 RPS27A RPS27L RPS28 RPS29 RPS2P32 RPS3 RPS3A RPS4X RPS5 RPS6 RPS6KA1
RPS6KA3 RPS6KA4 RPS6KA5 RPS6KB1 RPS6KB2 RPS6KC1 RPS7 RPS8 RPS9 RPSA RPSAP52 RPTOR RPUSD1 RPUSD2 RPUSD3 RPUSD4 RRAGA RRAGB RRAGC RRAS RRBP1 RREB1 RRM1 RRM2 RRM2B
RRN3 RRN3P1 RRN3P2 RRN3P3 RRP1 RRP12 RRP15 RRP1B RRP36 RRP7A RRP7BP RRP8 RRP9 RRS1 RSAD1 RSBN1 RSBN1L RSF1 RSL1D1 RSL24D1 RSPH1 RSPH3 RSPH4A RSPH6A RSPRY1
RSRC1 RSRC2 RSRP1 RSU1 RTBDN RTCA RTCB RTEL1 RTEL1-TNFRSF6B RTF1 RTF2 RTKN RTKN2 RTL10 RTL8A RTL8B RTL8C RTN2 RTN3 RTN4 RTN4IP1 RTRAF RTTN RUBCN RUFY1
RUFY2 RUFY3 RUMY1 RUMY2 RUMY4 RUNDC1 RUNDC3A RUNDC3B RUNX1T1 RUSC1 RUSC1-AS1 RUSC2 RUSF1 RUVBL1 RUVBL2 RWDD1 RWDD2A RWDD2B RWDD3 RWDD4 RXFP4 RXRA RXYLT1 RYK S100A10
S100A11 S100A13 S100A14 S100A2 S100A6 S100PBP S1PR1 S1PR2 S1PR3 SAAL1 SAC3D1 SACK1D SACK1E SACK1G SACM1L SACS SAE1 SAFB SAFB2 SAMD1 SAMD10 SAMD11 SAMD13 SAMD14 SAMD15
SAMD4A SAMD4B SAMD8 SAMHD1 SAMM50 SAMTOR SANBR SAP130 SAP18 SAP30 SAP30BP SAP30L SAPCD2 SAR1A SAR1B SARAF SARM1 SARNP SARS1 SARS2 SART1 SART3 SASH1 SASS6 SAT1
SAT2 SAV1 SAXO2 SAXO6 SAYSD1 SBDS SBDSP1 SBF2 SBK1 SBNO2 SC5D SCAF1 SCAF11 SCAF4 SCAF8 SCAI SCAMP1 SCAMP2 SCAMP3 SCAMP4 SCAMP5 SCAND1 SCAND2P SCAND3 SCAP
SCARA3 SCARB1 SCARB2 SCARF2 SCARNA13 SCARNA16 SCARNA17 SCARNA2 SCCPDH SCD SCD5 SCFD1 SCFD2 SCG2 SCG3 SCLT1 SCLY SCMH1 SCML1 SCN3B SCN5A SCN8A SCN9A SCNM1 SCNN1G
SCO1 SCO2 SCPEP1 SCRIB SCRN1 SCRN2 SCRN3 SCRT1 SCT SCYL1 SCYL2 SCYL3 SDAD1 SDC1 SDC2 SDC4 SDCBP SDCCAG8 SDE2 SDF2 SDF2L1 SDF4 SDHA SDHAF1 SDHAF2
SDHAF3 SDHAF4 SDHAP1 SDHAP2 SDHB SDHC SDHD SDK1 SDR39U1 SDSL SEC11A SEC11C SEC13 SEC14L1 SEC14L5 SEC16A SEC22A SEC22B SEC22C SEC23A SEC23B SEC23IP SEC24A SEC24B SEC24B-AS1
SEC24C SEC24D SEC31A SEC61A1 SEC61A2 SEC61B SEC61G SEC62 SEC63 SECISBP2 SECISBP2L SEH1L SEL1L SELENOF SELENOH SELENOI SELENOK SELENOM SELENOO SELENOS SELENOT SELENOW SEM1 SEMA3A SEMA3C

Gene set: SIN3A_SK-N-SH_hg19_2
